head (part 2 of 4)
Danio rerio, Alliance of Genome Resources curated wild-type expression

Organism subdivision which is the part of the body which consists of the cranial and pharyngeal regions.

Identifier: ZFA:0001114
Parent terms: is a organism subdivision
Child terms with annotated genes: eye (4007); naris (4); oral region (272); barbel (37); cranium (1077); cranial vasculature (166); pharyngeal arch (1801); opercular cavity (1); maxillary barbel (7); cranial motor neuron (10); cephalic mesoderm (5)
Aspect: zebrafish anatomy
Further genes annotated only to more specific terms: 4115

Genes expressed here, continued:
- elf3: (Segmentation:5-9 somites, RNA in situ) PMID:36383615
- elovl1a: (Pharyngula:Prim-5, RNA in situ) PMID:27078170
- elovl2: (Pharyngula:Prim-5, RNA in situ) PMID:19615462
- elovl4a: (Hatching:Long-pec, RNA in situ) PMID:20601113
- elp4: (Pharyngula:Prim-5, RNA in situ) PMID:17387144
- emilin3a: (Pharyngula:Prim-5, RT-PCR) PMID:38456586; (Hatching:Long-pec, RT-PCR) PMID:38456586
- emx1 (empty spiracles homeobox 1): (Segmentation:14-19 somites, RNA in situ) PMID:15582776
- enpp2: (Pharyngula:Prim-15, RNA in situ) PMID:21971049
- epg5: (Pharyngula:Prim-5, RNA in situ) PMID:30806141
- erf: (Larval:Day 5, RT-PCR) PMID:27069811; (Larval:Day 4, RT-PCR) PMID:27069811; 3 more
- esr1: (Larval:Day 6, RT-PCR) PMID:27069811; (Larval:Day 5, RT-PCR) PMID:27069811; 3 more
- esr2a: (Gastrula:Bud, RNA in situ) PMID:21199655
- esr2b: (Adult, RT-PCR) PMID:16765461
- esrra: (Larval:Protruding-mouth, RT-PCR) PMID:27069811; (Larval:Day 5, RT-PCR) PMID:27069811; 3 more
- ets2: (Larval:Days 7-13, RT-PCR) PMID:27069811; (Larval:Day 6, RT-PCR) PMID:27069811; 3 more
- etv4: (Segmentation:26+ somites, RNA in situ) PMID:18811955; (Pharyngula:Prim-5, RNA in situ) PMID:25429520; 1 more
- exorh: (Hatching:Long-pec, RT-PCR) PMID:31602413; (Larval:Protruding-mouth, RT-PCR) PMID:31602413
- eya1: (Pharyngula:Prim-5, RNA in situ) PMID:17574823
- eya3: (Segmentation:10-13 somites, RNA in situ) PMID:19102749
- fabp4a: (Larval:Protruding-mouth, RNA in situ) PMID:26181105
- fads2: (Pharyngula:Prim-5, RNA in situ) PMID:19615462
- fam50a: (Hatching:Long-pec, RNA in situ) PMID:32703943; (Hatching:Long-pec, RNA-seq) PMID:32703943
- fam53b: (Segmentation:5-9 somites, RNA in situ) PMID:19014929
- fat1a: (Gastrula:Bud, RNA in situ) PMID:15749076; (Segmentation:14-19 somites, RNA in situ) PMID:15749076; 1 more
- fbl: (Larval:Day 5, RT-PCR) PMID:36009362; (Larval:Day 4, RT-PCR) PMID:36009362; 1 more
- fbln2: (Hatching:Long-pec, RNA in situ) PMID:38970771; (Pharyngula:Prim-5, RNA in situ) PMID:38970771
- fbn1: (Larval:Day 4, RT-PCR) PMID:35285860
- fbxl15: (Pharyngula:Prim-5, RNA in situ) PMID:21572392
- fcer1g: (Larval:Days 7-13, RNA in situ) PMID:20849876
- fcer1gl: (Larval:Days 7-13, RNA in situ) PMID:20849876
- fcsk: (Hatching:Long-pec, RNA in situ) PMID:34400136
- fer: (Larval:Protruding-mouth, RNA in situ) PMID:25184253; (Larval:Day 4, RNA in situ) PMID:25184253; 1 more
- fer1l6: (Pharyngula:Prim-5, RNA in situ) PMID:30516436
- fgf10a: (Hatching:Long-pec, RT-PCR) PMID:37083955; (Pharyngula:Prim-5, RT-PCR) PMID:37083955
- fgf19 (fibroblast growth factor 19): (Segmentation:20-25 somites, RNA in situ) PMID:30684501
- fgf24: (Pharyngula:Prim-5, RT-PCR) PMID:37083955; (Hatching:Long-pec, RT-PCR) PMID:37083955
- fgf3: (Segmentation:14-19 somites, RNA in situ) PMID:24358375; (Segmentation:5-9 somites, RNA in situ) PMID:23992145; 1 more
- fgf8a: (Segmentation:5-9 somites, RNA in situ) PMID:23992145; (Pharyngula:Prim-5, RT-PCR) PMID:37083955; 2 more
- fgfbp2a: (Pharyngula:Prim-5, RNA in situ) PMID:29551495; (Pharyngula:Prim-25, RNA in situ) PMID:29551495
- fgfbp2b: (Pharyngula:Prim-5, RNA in situ) PMID:29551495
- fgfr3: (Larval:Protruding-mouth, RNA in situ) PMID:25478689; (Hatching:Long-pec, RNA in situ) PMID:25478689
- fgfr4 (fibroblast growth factor receptor 4): (Larval:Protruding-mouth, RNA in situ) PMID:25478689; (Hatching:Long-pec, RNA in situ) PMID:25478689
- fignl1 (fidgetin like 1): (Segmentation:10-13 somites, RNA in situ) PMID:29535193; (Pharyngula:Prim-5, RNA in situ) PMID:29535193; 2 more
- fkbp5: (Larval:Day 5, RNA in situ) PMID:24796658; (Larval:Day 6, RNA in situ) PMID:24796658
- fli1: (Segmentation:20-25 somites, RNA in situ) PMID:19797767; (Segmentation:26+ somites, RNA in situ) PMID:15520368
- flna (filamin A, alpha (actin binding protein 280)): (Pharyngula:Prim-5, RNA in situ) PMID:32738303
- flt3: (Pharyngula:Prim-15, RNA in situ) PMID:24591202
- flt4: (Hatching:Long-pec, RNA in situ) PMID:24903752; (Larval:Protruding-mouth, RNA in situ) PMID:24903752; 2 more
- fmnl1a: (Hatching:Long-pec, RNA in situ) PMID:23072729
- fmnl1b: (Hatching:Long-pec, RNA in situ) PMID:23072729
- fmnl2a: (Hatching:Long-pec, RNA in situ) PMID:23072729
- fmnl2b: (Hatching:Long-pec, RNA in situ) PMID:23072729
- fmnl3: (Hatching:Long-pec, RNA in situ) PMID:23072729
- folr: (Hatching:Long-pec, RNA in situ) PMID:28826993
- fosab: (Larval:Days 7-13, RT-PCR) PMID:26961169; (Hatching:Long-pec, RNA in situ) PMID:37664458; 4 more
- fosl2 (FOS like 2, AP-1 transcription factor subunit): (Pharyngula:Prim-5, RNA in situ) PMID:26732840; (Pharyngula:Prim-25, RNA in situ) PMID:26732840
- foxa1: (Hatching:Long-pec, RNA in situ) PMID:21952238; (Pharyngula:Prim-25, RNA in situ) PMID:21952238; 2 more
- foxc1a (forkhead box C1a): (Pharyngula:Prim-15, RT-PCR) PMID:21555593
- foxc1b: (Pharyngula:Prim-5, RNA in situ) PMID:35885890
- foxd3: (Larval:Day 4, RNA in situ) PMID:29409755
- foxd5: (Segmentation:5-9 somites, RNA in situ) PMID:19818746; (Segmentation:14-19 somites, RNA in situ) PMID:19818746; 3 more
- foxe1: (Pharyngula:Prim-5, RNA in situ) PMID:36994096
- foxf2a (forkhead box F2a): (Pharyngula:Prim-25, RNA in situ) PMID:38683849
- foxi1: (Segmentation:10-13 somites, RNA in situ) PMID:24650709
- foxo1b: (Hatching:Long-pec, RNA in situ) PMID:17993506
- foxo3a (forkhead box O3A): (Segmentation:1-4 somites, RNA in situ) PMID:20674670
- foxp2: (Gastrula:Bud, RNA in situ) PMID:16028276
- foxq1a: (Pharyngula:Prim-25, RNA in situ) PMID:29534099; (Hatching:Pec-fin, RNA in situ) PMID:29534099
- fpgt: (Hatching:Long-pec, RNA in situ) PMID:34400136
- frem3: (Larval:Day 4, RNA in situ) PMID:19007914; (Larval:Protruding-mouth, RNA in situ) PMID:19007914
- fscn1a (fascin actin-bundling protein 1a): (Pharyngula:Prim-5, RNA in situ) PMID:27545838
- fshb: (Larval:Days 14-20, RT-PCR) PMID:34440752; (Adult, RT-PCR) PMID:16765461
- fsta: (Pharyngula:Prim-15, RT-PCR) PMID:29593116; (Hatching:Pec-fin, RNA in situ) PMID:22965233; 4 more
- fthl28: (Larval:Day 4, RT-PCR) PMID:36396940
- fus: (Larval:Day 5, RT-PCR) PMID:36009362; (Larval:Day 4, RT-PCR) PMID:36009362; 1 more
- fxr1: (Pharyngula:Prim-5, immunohistochemistry) PMID:15326209
- fxyd6: (Pharyngula:Prim-5, RNA in situ) PMID:17530925
- fzd2: (Larval:Protruding-mouth, RNA in situ) PMID:19595791; (Larval:Day 4, RNA in situ) PMID:19595791; 1 more
- fzd6: (Larval:Protruding-mouth, RNA in situ) PMID:19595791; (Larval:Day 4, RNA in situ) PMID:19595791; 1 more
- gad1b: (Larval:Day 5, RT-PCR) PMID:40208862
- gadd45aa (growth arrest and DNA damage inducible alpha a): (Larval:Protruding-mouth, RNA in situ) PMID:20850014; (Larval:Protruding-mouth, RT-PCR) PMID:27458029
- gas5: (Larval:Protruding-mouth, RNA in situ) PMID:38542412
- gata1a: (Pharyngula:Prim-25, RNA in situ) PMID:21784840; (Hatching:Long-pec, RNA in situ) PMID:21784840
- gata3: (Segmentation:26+ somites, RNA in situ) PMID:34033651; (Pharyngula:Prim-5, RNA in situ) PMID:34033651
- gatad1: (Hatching:Long-pec, RNA in situ) PMID:28955713
- gbf1: (Pharyngula:Prim-5, RNA in situ) PMID:28003365
- gch2: (Pharyngula:Prim-5, RNA in situ) PMID:20178782; (Pharyngula:Prim-5, RNA in situ) PMID:29216270
- gcm2: (Larval:Protruding-mouth, RNA in situ) PMID:15327784; (Pharyngula:Prim-15, RNA in situ) PMID:15327784; 2 more
- gdf11: (Adult, RT-PCR) PMID:15886039
- gdf3 (growth differentiation factor 3): (Segmentation:14-19 somites, RNA in situ) PMID:19864492; (Segmentation:26+ somites, RNA in situ) PMID:29140251
- gdf6a: (Segmentation:5-9 somites, RNA in situ) PMID:19545559; (Segmentation:1-4 somites, RNA in situ) PMID:19545559
- gdf7: (Hatching:Long-pec, RNA in situ) PMID:10022976
- get1: (Larval:Day 5, RNA in situ) PMID:27273592
- gfap: (Larval:Days 21-29, RT-PCR) PMID:31998714
- gfi1aa: (Pharyngula:Prim-5, RNA in situ) PMID:32814237
- ggcx: (Larval:Day 5, RNA in situ) PMID:25758222
- gh1: (Larval:Days 14-20, RT-PCR) PMID:34440752; (Juvenile:Days 45-89, RT-PCR) PMID:33248229
- git1: (Hatching:Long-pec, RNA in situ) PMID:22206757; (Pharyngula:High-pec, RNA in situ) PMID:22206757; 5 more
- gja5a: (Pharyngula:Prim-5, RNA in situ) PMID:14704230
- gle1: (Larval:Day 4, RNA in situ) PMID:30165106
- gli1: (Hatching:Pec-fin, RNA in situ) PMID:28860541
- gmfb: (Hatching:Long-pec, RNA in situ) PMID:29655639
- gmfg: (Pharyngula:Prim-5, RNA in situ) PMID:23333559
- gnal: (Larval:Day 5, expression assay) PMID:26004199
- gnaq: (Segmentation:14-19 somites, RNA in situ) PMID:36437928; (Segmentation:20-25 somites, RNA in situ) PMID:36437928; 2 more
- gnat1: (Larval:Day 4, RT-PCR) PMID:36396940
- gnat2: (Larval:Day 4, RT-PCR) PMID:36396940
- gnb1a: (Pharyngula:Prim-15, RNA in situ) PMID:24201188; (Larval:Protruding-mouth, RNA in situ) PMID:24201188
- gnb1b: (Pharyngula:Prim-15, RNA in situ) PMID:24201188; (Larval:Protruding-mouth, RNA in situ) PMID:24201188
- gnb4a: (Larval:Protruding-mouth, RNA in situ) PMID:24201188; (Pharyngula:Prim-15, RNA in situ) PMID:24201188
- gnb4b: (Pharyngula:Prim-15, RNA in situ) PMID:24201188; (Larval:Protruding-mouth, RNA in situ) PMID:24201188
- gnl3: (Pharyngula:Prim-5, RNA in situ) PMID:29225165
- gpatch3: (Larval:Protruding-mouth, RNA in situ) PMID:28397860; (Hatching:Long-pec, RNA in situ) PMID:28397860
- gphna: (Pharyngula:Prim-5, RT-PCR) PMID:20843816; (Larval:Day 5, RT-PCR) PMID:20843816; 1 more
- gphnb: (Pharyngula:Prim-5, RT-PCR) PMID:20843816; (Hatching:Long-pec, RT-PCR) PMID:20843816; 1 more
- gpr84: (Larval:Protruding-mouth, RNA in situ) PMID:24704214
- greb1: (Segmentation:10-13 somites, RNA in situ) PMID:28606834
- grem2b: (Pharyngula:Prim-15, RT-PCR) PMID:29593116
- grhl1: (Segmentation:5-9 somites, RNA in situ) PMID:19757382
- grid2: (Larval:Day 5, RT-PCR) PMID:36009362; (Larval:Protruding-mouth, RT-PCR) PMID:36009362
- grin1a: (Pharyngula:Prim-5, RNA in situ) PMID:19005681; (Larval:Day 6, RT-PCR) PMID:40664506
- grin1b: (Larval:Day 6, RT-PCR) PMID:40664506
- grin2aa: (Larval:Day 5, RT-PCR) PMID:40664506; (Larval:Protruding-mouth, RT-PCR) PMID:40664506; 2 more
- grin2ab: (Hatching:Long-pec, RT-PCR) PMID:40664506; (Larval:Day 6, RT-PCR) PMID:40664506; 2 more
- grin2ba: (Larval:Day 6, RT-PCR) PMID:40664506
- grin2bb (glutamate ionotropic receptor NMDA type subunit 2B b): (Larval:Day 6, RT-PCR) PMID:40664506
- grinaa: (Hatching:Long-pec, RNA in situ) PMID:31171717
- grinab: (Pharyngula:Prim-5, RNA in situ) PMID:22240901
- grk3: (Larval:Days 7-13, RNA in situ) PMID:19502428; (Hatching:Long-pec, RNA in situ) PMID:19502428
- grk5l: (Hatching:Long-pec, RNA in situ) PMID:23972986; (Pharyngula:Prim-5, RNA in situ) PMID:23972986
- gsc: (Hatching:Long-pec, RNA in situ) PMID:7600961; (Larval:Protruding-mouth, RNA in situ) PMID:7600961
- gspt1l: (Pharyngula:Prim-5, RNA in situ) PMID:28285134
- gss: (Larval:Protruding-mouth, RNA in situ) PMID:32703943; (Hatching:Long-pec, RNA in situ) PMID:32703943; 1 more
- gsx1: (Larval:Protruding-mouth, RT-PCR) PMID:27458029
- gtpbp1l: (Segmentation:14-19 somites, RNA in situ) PMID:36551964
- gucy2d: (Larval:Day 4, western) PMID:28378769
- h2ax: (Larval:Protruding-mouth, RNA in situ) PMID:30695021
- hand2: (Pharyngula:Prim-5, RT-PCR) PMID:38456586; (Pharyngula:Prim-15, RNA in situ) PMID:21073867; 3 more
- haus3: (Hatching:Long-pec, RNA in situ) PMID:26269593; (Pharyngula:Prim-5, RNA in situ) PMID:26269593; 2 more
- hdac3: (Pharyngula:Prim-5, RNA in situ) PMID:26395281
- hdac4: (Segmentation:14-19 somites, RNA in situ) PMID:22676467; (Segmentation:10-13 somites, RNA in situ) PMID:22676467
- her4.1: (Hatching:Long-pec, RNA-seq) PMID:32703943; (Hatching:Long-pec, RNA in situ) PMID:32703943
- hes1 (hes family bHLH transcription factor 1): (Hatching:Long-pec, RT-PCR) PMID:36578958; (Pharyngula:Prim-5, RT-PCR) PMID:36578958
- hes4: (Pharyngula:Prim-5, RT-PCR) PMID:36578958; (Hatching:Long-pec, RT-PCR) PMID:36578958; 2 more
- hexim1: (Pharyngula:Prim-5, RNA in situ) PMID:27058786; (Pharyngula:Prim-25, RNA in situ) PMID:27058786; 2 more
- hif1ab: (Larval:Day 4, RNA in situ) PMID:25000307; (Larval:Day 5, RNA in situ) PMID:25000307; 2 more
- hif1al: (Larval:Protruding-mouth, RNA in situ) PMID:25000307; (Larval:Day 4, RNA in situ) PMID:25000307; 2 more
- hint2: (Hatching:Long-pec, RNA in situ) PMID:19320994; (Hatching:Pec-fin, RNA in situ) PMID:19320994; 5 more
- hist1h4l: (Hatching:Pec-fin, RNA in situ) PMID:30695021
- hltf: (Pharyngula:Prim-25, RT-PCR) PMID:33476374; (Hatching:Long-pec, RT-PCR) PMID:33476374
- hmga2 (high mobility group AT-hook 2): (Segmentation:20-25 somites, RNA in situ) PMID:30448225
- hmgb1b: (Larval:Day 4, mass spec) PMID:35831435
- hmgn1b: (Hatching:Long-pec, RNA in situ) PMID:31549395; (Pharyngula:Prim-5, RNA in situ) PMID:31549395; 1 more
- hnrnpa1a: (Hatching:Long-pec, RNA in situ) PMID:30165106
- hoxa10b (homeobox A10b): (Larval:Protruding-mouth, RT-PCR) PMID:31881740
- hoxa11a: (Larval:Protruding-mouth, RT-PCR) PMID:31881740
- hoxa9b: (Pharyngula:Prim-5, RNA in situ) PMID:22619390; (Pharyngula:Prim-15, RNA in situ) PMID:22619390
- hoxb1a: (Segmentation:26+ somites, RNA in situ) PMID:17079270
- hoxb7a: (Larval:Protruding-mouth, RT-PCR) PMID:31881740
- hs2st1a: (Hatching:Long-pec, RNA in situ) PMID:17195182
- hs3st1: (Hatching:Long-pec, RNA in situ) PMID:17075882; (Pharyngula:Prim-25, RNA in situ) PMID:17075882; 1 more
- hs6st2: (Pharyngula:Prim-5, RNA in situ) PMID:17075883
- hsbp1b: (Pharyngula:Prim-5, RNA in situ) PMID:24380799
- hsd17b10: (Pharyngula:Prim-5, RNA in situ); (Segmentation:14-19 somites, RNA in situ)
- hsf1: (Pharyngula:Prim-25, RNA in situ) PMID:16938384
- hsp90aa1.1: (Hatching:Long-pec, RNA in situ) PMID:23144999
- hsp90aa1.2: (Hatching:Long-pec, RNA in situ) PMID:23144999; (Pharyngula:Prim-5, RNA in situ) PMID:18182494
- hsp90ab1: (Hatching:Long-pec, RNA in situ) PMID:23144999
- hspa4b: (Larval:Day 4, mass spec) PMID:35831435
- hspa5: (Pharyngula:Prim-5, RNA in situ) PMID:21920315
- hspa8: (Pharyngula:Prim-5, RNA in situ) PMID:17530925; (Pharyngula:Prim-25, RNA in situ); 6 more
- hspb1: (Pharyngula:Prim-25, immunohistochemistry) PMID:23313812; (Hatching:Long-pec, immunohistochemistry) PMID:23313812; 3 more
- hspg2: (Hatching:Pec-fin, RNA in situ) PMID:31034836; (Pharyngula:Prim-5, RNA in situ) PMID:31034836; 4 more
- htt: (Hatching:Long-pec, RNA in situ) PMID:17567778; (Segmentation:26+ somites, RNA in situ) PMID:17567778; 2 more
- huwe1: (Hatching:Long-pec, RNA in situ) PMID:32703943; (Larval:Protruding-mouth, RNA in situ) PMID:32703943; 1 more
- iars1 (isoleucyl-tRNA synthetase 1): (Pharyngula:Prim-5, RNA in situ) PMID:26821951
- ice1: (Hatching:Long-pec, RNA-seq) PMID:32703943; (Hatching:Long-pec, RNA in situ) PMID:32703943; 1 more
- id1: (Pharyngula:Prim-5, RNA in situ) PMID:17387144
- idh2 (isocitrate dehydrogenase (NADP(+)) 2): (Hatching:Long-pec, RNA in situ) PMID:25778530; (Pharyngula:Prim-5, RNA in situ) PMID:25778530; 1 more
- ids: (Pharyngula:Prim-5, RNA in situ) PMID:19761845
- ifit10: (Adult, RT-PCR) PMID:24950240
- ifit11 (interferon-induced protein with tetratricopeptide repeats 11): (Adult, RT-PCR) PMID:24950240
- ifit12: (Adult, RT-PCR) PMID:24950240
- ifit13p: (Adult, RT-PCR) PMID:24950240
- ifit16: (Adult, RT-PCR) PMID:24950240
- ifit7: (Adult, RT-PCR) PMID:24950240
- ifit8: (Adult, RT-PCR) PMID:24950240
- ifit9: (Adult, RT-PCR) PMID:24950240
- ifitm1: (Pharyngula:Prim-5, RNA in situ) PMID:25613417; (Segmentation:1-4 somites, RNA in situ) PMID:25613417
- ift20: (Larval:Day 4, western) PMID:18492793
- ift52: (Larval:Day 4, western) PMID:18492793
- ift57: (Larval:Day 4, western) PMID:18492793
- ift88: (Larval:Day 4, western) PMID:18492793
- igf1: (Juvenile:Days 45-89, RT-PCR) PMID:33248229
- igf2bp1: (Hatching:Long-pec, RNA in situ) PMID:32240777; (Hatching:Long-pec, RNA in situ) PMID:26325373; 3 more
- igf3: (Gastrula:Bud, RNA in situ) PMID:24929032
- igfbp2a (insulin like growth factor binding protein 2a): (Pharyngula:Prim-5, RNA in situ) PMID:19081843
- iglon5: (Hatching:Long-pec, RNA in situ) PMID:18296487
- ikzf1: (Pharyngula:Prim-5, RNA in situ) PMID:19297410
- il10rb: (Hatching:Long-pec, RNA in situ) PMID:17371995
- il1b: (Hatching:Long-pec, RNA in situ) PMID:35831435; (Larval:Days 7-13, RT-PCR) PMID:26961169
- il22: (Larval:Days 7-13, RT-PCR) PMID:23999050; (Larval:Day 5, RT-PCR) PMID:23999050; 11 more
- il6: (Larval:Protruding-mouth, RNA in situ) PMID:22107841
- il6r: (Larval:Protruding-mouth, RNA in situ) PMID:22107841
- il6st: (Larval:Protruding-mouth, RNA in situ) PMID:22107841
- inka1b: (Segmentation:14-19 somites, RNA in situ) PMID:35811016; (Pharyngula:Prim-5, RNA in situ) PMID:35811016; 1 more
- inpp5ka: (Larval:Day 5, RT-PCR) PMID:37184573; (Adult, RT-PCR) PMID:37184573; 6 more
- inpp5kb: (Juvenile:Days 30-44, RT-PCR) PMID:37184573; (Adult, RT-PCR) PMID:37184573; 5 more
- insb: (Pharyngula:Prim-5, RNA in situ) PMID:16849636; (Larval:Protruding-mouth, RNA in situ) PMID:29804876; 2 more
- irg1l: (Larval:Protruding-mouth, RT-PCR) PMID:34876467; (Larval:Day 5, RT-PCR) PMID:34876467; 1 more
- irs2a: (Segmentation:5-9 somites, RNA in situ) PMID:26697342; (Pharyngula:Prim-5, RNA in situ) PMID:25840431
- irx7: (Larval:Protruding-mouth, western) PMID:22540019
- isl1a: (Hatching:Long-pec, RNA in situ) PMID:19323830
- itga8: (Hatching:Pec-fin, RNA in situ) PMID:21937601; (Pharyngula:Prim-25, RNA in situ) PMID:21937601; 1 more
- itgav: (Hatching:Long-pec, RNA in situ) PMID:22206757
- itgb1b: (Hatching:Long-pec, RNA in situ) PMID:30151851; (Pharyngula:Prim-5, RNA in situ) PMID:30151851; 1 more
- itgb8 (integrin subunit beta 8): (Hatching:Long-pec, RNA in situ) PMID:22206757
- itpr3: (Pharyngula:Prim-25, RNA in situ) PMID:19320994; (Larval:Protruding-mouth, RNA in situ) PMID:19320994; 5 more
- itsn1: (Adult, RT-PCR) PMID:20659428
- jag1a: (Larval:Protruding-mouth, RNA in situ) PMID:37255715; (Larval:Day 4, RNA in situ) PMID:37255715; 2 more
- jag1b: (Hatching:Long-pec, RNA in situ) PMID:37255715; (Larval:Protruding-mouth, RNA in situ) PMID:37255715; 2 more
- jag2b (jagged canonical Notch ligand 2b): (Pharyngula:Prim-5, RNA in situ) PMID:21129727
- jam2a: (Larval:Protruding-mouth, RNA in situ) PMID:26370768; (Pharyngula:Prim-5, RNA in situ) PMID:26370768; 1 more
- kalrna: (Segmentation:26+ somites, RNA in situ) PMID:28442991
- kank1a: (Segmentation:10-13 somites, RNA in situ) PMID:27292017; (Pharyngula:Prim-5, RNA in situ) PMID:27292017
- kank2: (Pharyngula:Prim-5, RNA in situ) PMID:27292017; (Segmentation:10-13 somites, RNA in situ) PMID:27292017; 1 more
- kank3: (Segmentation:10-13 somites, RNA in situ) PMID:27292017; (Hatching:Long-pec, RNA in situ) PMID:27292017; 1 more
- kank4: (Pharyngula:Prim-5, RNA in situ) PMID:27292017; (Hatching:Long-pec, RNA in situ) PMID:27292017
- kat2a: (Hatching:Long-pec, RNA in situ) PMID:29174768; (Hatching:Long-pec, RT-PCR) PMID:29174768
- kat2b: (Hatching:Long-pec, RT-PCR) PMID:29174768; (Hatching:Long-pec, RNA in situ) PMID:29174768
- kat6a: (Pharyngula:Prim-5, RNA in situ) PMID:15128673; (Hatching:Long-pec, RNA in situ) PMID:15128673
- kcna1b: (Pharyngula:Prim-5, RNA in situ) PMID:34558132
- kcna2a: (Larval:Day 4, immunohistochemistry) PMID:28223099; (Larval:Days 7-13, immunohistochemistry) PMID:28223099
- kcnj10b: (Hatching:Long-pec, RNA in situ) PMID:34558132
- kcnj12a: (Segmentation:5-9 somites, RNA in situ) PMID:34558132; (Pharyngula:Prim-5, RNA in situ) PMID:34558132
- kcnj12b: (Pharyngula:Prim-5, RNA in situ) PMID:34558132
- kcnj14: (Hatching:Long-pec, RNA in situ) PMID:34558132
- kcnj21: (Pharyngula:Prim-5, RNA in situ) PMID:34558132; (Hatching:Long-pec, RNA in situ) PMID:34558132
- kcnj2b: (Pharyngula:Prim-5, RNA in situ) PMID:34558132
- kcnj4: (Hatching:Long-pec, RNA in situ) PMID:34558132; (Larval:Protruding-mouth, RNA in situ) PMID:34558132
- kcnj6: (Hatching:Long-pec, RNA in situ) PMID:34558132
- kcnn1b: (Adult, immunohistochemistry) PMID:24060674
- kctd10: (Larval:Day 5, RNA in situ) PMID:24705121; (Larval:Protruding-mouth, RNA in situ) PMID:24705121; 1 more
- kdm1a: (Pharyngula:Prim-5, RNA in situ) PMID:25337119
- kdm5c: (Pharyngula:Prim-25, RNA in situ) PMID:17320160; (Hatching:Long-pec, RNA in situ) PMID:17320160; 1 more
- kdrl: (Segmentation:20-25 somites, RNA in situ) PMID:19797767; (Pharyngula:Prim-5, RNA in situ) PMID:9053314; 6 more
- keap1b: (Pharyngula:Prim-25, RNA in situ) PMID:18057000
- kiaa0319: (Segmentation:10-13 somites, RNA in situ) PMID:30950042; (Segmentation:1-4 somites, RNA in situ) PMID:30950042; 2 more
- kiaa0319l: (Segmentation:5-9 somites, RNA in situ) PMID:30950042
- kif17: (Segmentation:10-13 somites, RNA in situ) PMID:18304522
- kif2a: (Segmentation:26+ somites, RNA in situ) PMID:34404749
- kif3a: (Larval:Day 4, western) PMID:18492793
- kif7: (Pharyngula:Prim-5, RNA in situ) PMID:32738303
- kifc1: (Pharyngula:Prim-25, RT-PCR) PMID:33476374
- kiss1ra: (Larval:Days 21-29, RT-PCR) PMID:22499582; (Juvenile:Days 30-44, RT-PCR) PMID:22499582; 2 more
- kiss1rb (KISS1 receptor b): (Juvenile:Days 45-89, RT-PCR) PMID:22499582; (Larval:Days 21-29, RT-PCR) PMID:22499582; 2 more
- kita: (Pharyngula:Prim-5, RNA in situ) PMID:18068699
- klf5a: (Larval:Protruding-mouth, RNA in situ) PMID:22609551; (Hatching:Long-pec, RNA in situ) PMID:22609551; 1 more
- klf6a: (Pharyngula:Prim-25, RNA in situ) PMID:26015096; (Pharyngula:Prim-5, RNA in situ) PMID:26015096
- kmt2a: (Pharyngula:Prim-25, RNA in situ) PMID:21784840; (Larval:Protruding-mouth, RNA in situ) PMID:21784840; 3 more
- kmt2d: (Pharyngula:Prim-5, RNA in situ) PMID:32738303
- krit1 (KRIT1 ankyrin repeat containing): (Pharyngula:Prim-5, RNA in situ) PMID:18469344
- krt18a.1: (Segmentation:14-19 somites, RNA in situ) PMID:16446122
- krt4: (Segmentation:14-19 somites, RT-PCR) PMID:34162866
- krt8: (Segmentation:14-19 somites, RT-PCR) PMID:34162866
- lama1: (Hatching:Long-pec, RNA in situ) PMID:31034836; (Pharyngula:Prim-5, RNA in situ) PMID:31034836
- lama2: (Pharyngula:Prim-5, RNA in situ) PMID:31034836; (Segmentation:14-19 somites, RNA in situ) PMID:21246659; 1 more
- lama3: (Pharyngula:Prim-5, RNA in situ) PMID:31034836; (Hatching:Long-pec, RNA in situ) PMID:31034836
- lama4: (Segmentation:14-19 somites, RNA in situ) PMID:21246659
- lama5: (Pharyngula:Prim-5, RNA in situ) PMID:31034836; (Hatching:Long-pec, RNA in situ) PMID:31034836
- lamb1b: (Hatching:Long-pec, RNA in situ) PMID:31034836; (Pharyngula:Prim-5, RNA in situ) PMID:31034836
- lamb2: (Segmentation:14-19 somites, RNA in situ) PMID:21246659; (Hatching:Long-pec, RNA in situ) PMID:31034836; 1 more
- lamb2l: (Pharyngula:Prim-5, RNA in situ) PMID:21246659; (Segmentation:14-19 somites, RNA in situ) PMID:21246659
- lamb4: (Pharyngula:Prim-5, RNA in situ) PMID:31034836; (Hatching:Long-pec, RNA in situ) PMID:31034836
- lamc1: (Segmentation:14-19 somites, RNA in situ) PMID:21246659
- lamc2: (Hatching:Long-pec, RNA in situ) PMID:31034836; (Pharyngula:Prim-5, RNA in situ) PMID:31034836
- lamc3: (Hatching:Long-pec, RNA in situ) PMID:29417095; (Pharyngula:Prim-5, RNA in situ) PMID:29417095
- large1: (Segmentation:1-4 somites, RNA in situ) PMID:18632251
- larp6a: (Hatching:Long-pec, RNA in situ) PMID:32054660; (Pharyngula:Prim-5, RNA in situ) PMID:32054660; 1 more
- lars1b: (Larval:Protruding-mouth, RNA in situ) PMID:30262142; (Hatching:Long-pec, RNA in situ) PMID:30262142
- lats1: (Pharyngula:Prim-5, RNA in situ) PMID:19842174
- lbh: (Juvenile:Days 30-44, RT-PCR) PMID:25234704; (Pharyngula:Prim-25, RT-PCR) PMID:25234704; 5 more
- lbx2: (Pharyngula:Prim-5, RNA in situ) PMID:23760954
- lcp1 (lymphocyte cytosolic protein 1 (L-plastin)): (Larval:Day 4, RT-PCR) PMID:35831435; (Pharyngula:Prim-15, RNA in situ) PMID:10433904
- lctla: (Larval:Day 6, RNA-seq) PMID:40379758
- ldb2b (LIM domain binding 2b): (Segmentation:20-25 somites, RNA in situ) PMID:9507128; (Pharyngula:Prim-5, RNA in situ) PMID:9507128
- ldha: (Larval:Day 5, RNA in situ) PMID:32379754
- lef1: (Segmentation:14-19 somites, RNA in situ) PMID:10446273; (Hatching:Long-pec, RNA in situ) PMID:29530929; 1 more
- letm1: (Pharyngula:Prim-5, RNA in situ) PMID:35697381; (Larval:Days 7-13, RT-PCR) PMID:35697381; 1 more
- lft2 (lefty2): (Segmentation:14-19 somites, RNA in situ) PMID:30080851
- lgi3: (Hatching:Long-pec, RNA in situ) PMID:16014869; (Segmentation:20-25 somites, RNA in situ) PMID:16014869; 1 more
- lgr4: (Gastrula:Bud, RNA in situ) PMID:21570488
- lhb (luteinizing hormone subunit beta): (Larval:Days 14-20, RT-PCR) PMID:34440752; (Adult, RT-PCR) PMID:16765461
- lhx1a: (Pharyngula:Prim-5, RNA in situ) PMID:21129727
- lhx9: (Larval:Protruding-mouth, RT-PCR) PMID:27458029
- lin28b: (Pharyngula:Prim-5, RNA in situ) PMID:30196135
- lin9: (Hatching:Long-pec, RNA in situ) PMID:19278998; (Pharyngula:Prim-5, RNA in situ) PMID:19278998
- linc-elovl1a: (Pharyngula:Prim-5, RNA in situ) PMID:22196729
- llgl1 (LLGL scribble cell polarity complex component 1): (Pharyngula:Prim-25, western) PMID:22492354
- lman1: (Larval:Days 7-13, RT-PCR) PMID:27069811; (Larval:Day 5, RT-PCR) PMID:27069811; 3 more
- lmx1bb: (Pharyngula:Prim-15, RT-PCR) PMID:21555593
- lnc-kalrna: (Segmentation:26+ somites, RNA in situ) PMID:28442991
- lpar1: (Segmentation:5-9 somites, RNA in situ) PMID:18606866; (Segmentation:14-19 somites, RNA in situ) PMID:18606866; 1 more
- lpin1a: (Pharyngula:Prim-5, RNA in situ) PMID:33456573
- lpla: (Hatching:Long-pec, RNA in situ) PMID:29615667; (Hatching:Long-pec, RNA in situ) PMID:24905963
- lpp: (Gastrula:Bud, RNA in situ) PMID:18582857; (Pharyngula:Prim-5, RNA in situ) PMID:18582857; 1 more
- lrata: (Larval:Day 5, RT-PCR) PMID:29176573
- lrp5: (Hatching:Long-pec, RNA in situ) PMID:26121341
